Organism: Rattus norvegicus
Source: Rat Genome Database Pathway Ontology annotations
Evidence codes: ISO sequence orthology

Genes annotated directly: ISO from SMPDB (33):
Slc7a6, Clcnka, Slc1a1, Slc7a9, Atp1b4, Slc14a2, Slc12a3, Scnn1a, Aqp3, Atp1b1, Slc12a1, Scnn1b, Fxyd2, Atp1b3, Atp1a2, Slc7a7, Aqp1, Atp1a3, Slc3a1, Slc22a6, Scnn1g, Slc12a6, Nr3c2, Aqp2, Slc3a2,
Slc22a2, Slc38a4, Atp1a1, Slc6a20a, Atp1a4, Slc7a8, Slc7a5, Atp1b2

Pathway: torasemide pharmacodynamics pathway
The pathway of torasemide-target interaction and of the biochemical or physiological responses to drug. Genetic variations can cause differences in the response of the organism to the drug.
Identifier: PW:0002252
Parent terms: is a torasemide drug pathway
